# dilated heart right atrium

Organism: Mus musculus
Source: Mouse Genome Informatics, Mammalian Phenotype annotations of single-gene genotypes

the luminal space of the right upper chamber of the heart is increased in volume or area, usually with an increase in contained fluid

Genes whose perturbation gives this phenotype (12):
- Cap2 (cyclase associated actin cytoskeleton regulatory protein 2): Cap2<tm1e(EUCOMM)Wtsi>/Cap2<tm1e(EUCOMM)Wtsi> PMID:22945801
- Crkl (Crk like proto-oncogene, adaptor protein): Crkl<tm1Imo>/Crkl<tm1Imo> PMID:11242111
- Gata4 (GATA binding protein 4): Gata4<tm1Wtp>/Gata4<tm1Wtp> PMID:15464586
- Grk2 (G protein-coupled receptor kinase 2): Grk2<tm1Mca>/Grk2<tm1Mca> PMID:8917529
- Jarid2 (jumonji and AT-rich interaction domain containing 2): Jarid2<Gt(ROSA)1Gel>/Jarid2<Gt(ROSA)1Gel> PMID:10807864
- Myh10 (myosin, heavy polypeptide 10, non-muscle): Myh10<tm2Rsad>/Myh10<tm2Rsad> PMID:9356462
- Myo18b (myosin XVIIIb): Myo18b<tm1Jyo>/Myo18b<tm1Jyo> PMID:18761673
- Nkx2-5 (NK2 homeobox 5): Nkx2-5<tm2.1Mwc>/Nkx2-5<+> PMID:28352650; Nkx2-5<tm3.1Mwc>/Nkx2-5<+> PMID:28352650
- Rxra (retinoid X receptor alpha): Rxra<tm1Rev>/Rxra<tm1Rev> PMID:7926783
- Sema3a (sema domain, immunoglobulin domain (Ig), short basic domain, secreted, (semaphorin) 3A): Sema3a<tm1Mcf>/Sema3a<tm1Mcf> PMID:8849723
- Speg (SPEG complex locus): Speg<tm1Mkap>/Speg<tm1Mkap> PMID:19118250
- Srsf10 (serine and arginine-rich splicing factor 10): Srsf10<tm1Jalm>/Srsf10<tm1Jalm> PMID:19386262

Identifier: MP:0004062
Synonyms: cardiac right atrial dilation; cardiac right atrium dilation; dilated cardiac right atria; dilated cardiac right atrium; dilated heart right atria; heart right atrium dilation
Parent terms: is a dilated heart atrium; is a abnormal heart right atrium morphology
